Set: mal2
Organism: Homo sapiens
Source: Harmonizome dataset GeneRIF Biological Term Annotations
Set type: biological term
Association: gene-biological term associations from literature-supported statements describing functions of genes
Measurement: association by literature curation
mal, T-cell differentiation protein 2 (gene/pseudogene). This gene encodes a multispan transmembrane protein belonging to the MAL proteolipid family. The protein is a component of lipid rafts and, in polarized cells, it primarily localizes to endosomal structures beneath the apical membrane. It is required for transcytosis, an intracellular transport pathway used to deliver membrane-bound proteins and exogenous cargos from the basolateral to the apical surface. [provided by RefSeq, Jul 2008] (NCBI Entrez Gene Database, 114569)

Genes (5):
MAL2, MUC1, PLP1, STK16, TPD52
